Organism: Mus musculus
Source: miEAA, GO Annotations indirect mature

microRNAs (2):
- mmu-miR-362-5p
- mmu-miR-124-3p

microRNA set: positive regulation of glycoprotein metabolic process (GO:1903020)
